# phosphatidylinositol-3,5-bisphosphate phosphatase activity

Organism: Caenorhabditis elegans
Source: Gene Ontology annotations
Aspect: molecular function
Evidence codes: IBA biological aspect of ancestor

Catalysis of the reaction: 1-phosphatidyl-1D-myo-inositol 3,5-bisphosphate + H2O = 1-phosphatidyl-1D-myo-inositol phosphate + phosphate.

Genes annotated directly (2):
- mtm-3 (Phosphatidylinositol-3,5-bisphosphate 3-phosphatase MTMR3): enables, IBA
- mtm-6 (Phosphatidylinositol-3,5-bisphosphate 3-phosphatase MTMR6;phosphatidylinositol-3,5-bisphosphate 3-phosphatase): enables, IBA

Further genes annotated to more specific terms (3):
figo-1 mtm-1 unc-26

Identifier: GO:0106018
Parent terms: is a phosphatidylinositol bisphosphate phosphatase activity
Child terms with annotated genes: phosphatidylinositol-3,5-bisphosphate 5-phosphatase activity (2); phosphatidylinositol-3,5-bisphosphate 3-phosphatase activity (3)
